Organism: Homo sapiens
Source: DisGeNET, curated associations
Class: Finding

Associated genes (54):
- CYBA (cytochrome b-245 alpha chain): score 0.40; CTD; 1 papers
- TRIM37 (tripartite motif containing 37): score 0.40; CTD; 1 papers
- PEPD (peptidase D): score 0.40; CTD; 1 papers
- TGFB1 (transforming growth factor beta 1): score 0.40; CTD; 1 papers
- ADAMTSL2 (ADAMTS like 2): score 0.40; CTD; 1 papers
- SLC29A3 (solute carrier family 29 member 3): score 0.40; CTD; 1 papers
- A1BG (alpha-1-B glycoprotein): score 0.30; CTD; 1 papers
- AHR (aryl hydrocarbon receptor): score 0.30; CTD; 2 papers
- ALB (albumin): score 0.30; CTD; 1 papers
- ALDH1B1 (aldehyde dehydrogenase 1 family member B1): score 0.30; CTD; 1 papers
- CAMK2A (calcium/calmodulin dependent protein kinase II alpha): score 0.30; CTD; 1 papers
- CRYGD (crystallin gamma D): score 0.30; CTD; 1 papers
- MAPK14 (mitogen-activated protein kinase 14): score 0.30; CTD; 1 papers
- CYP1A1 (cytochrome P450 family 1 subfamily A member 1): score 0.30; CTD; 1 papers
- CYP1A2 (cytochrome P450 family 1 subfamily A member 2): score 0.30; CTD; 1 papers
- CYP1B1 (cytochrome P450 family 1 subfamily B member 1): score 0.30; CTD; 1 papers
- ADAM3A (ADAM metallopeptidase domain 3A (pseudogene)): score 0.30; CTD; 1 papers
- DSCAM (DS cell adhesion molecule): score 0.30; CTD; 1 papers
- FGF12 (fibroblast growth factor 12): score 0.30; CTD; 1 papers
- NR5A2 (nuclear receptor subfamily 5 group A member 2): score 0.30; CTD; 1 papers
- HDC (histidine decarboxylase): score 0.30; CTD; 1 papers
- IGKC (immunoglobulin kappa constant): score 0.30; CTD; 1 papers
- LEP (leptin): score 0.30; CTD; 1 papers
- LEPR (leptin receptor): score 0.30; CTD; 2 papers
- MYO1B (myosin IB): score 0.30; CTD; 1 papers
- NFE2L2 (NFE2 like bZIP transcription factor 2): score 0.30; CTD; 1 papers
- NOS2 (nitric oxide synthase 2): score 0.30; CTD; 1 papers
- NOS3 (nitric oxide synthase 3): score 0.30; CTD; 1 papers
- PPARA (peroxisome proliferator activated receptor alpha): score 0.30; CTD; 1 papers
- RELA (RELA proto-oncogene, NF-kB subunit): score 0.30; CTD; 1 papers
- NR1H2 (nuclear receptor subfamily 1 group H member 2): score 0.30; CTD; 1 papers
- KLF11 (KLF transcription factor 11): score 0.30; CTD; 1 papers
- COPS3 (COP9 signalosome subunit 3): score 0.30; CTD; 1 papers
- ABCC3 (ATP binding cassette subfamily C member 3): score 0.30; CTD; 1 papers
- NR1I2 (nuclear receptor subfamily 1 group I member 2): score 0.30; CTD; 1 papers
- ATG5 (autophagy related 5): score 0.30; CTD; 1 papers
- KEAP1 (kelch like ECH associated protein 1): score 0.30; CTD; 1 papers
- NR1I3 (nuclear receptor subfamily 1 group I member 3): score 0.30; CTD; 3 papers
- NR1H4 (nuclear receptor subfamily 1 group H member 4): score 0.30; CTD; 1 papers
- ADAMTS5 (ADAM metallopeptidase with thrombospondin type 1 motif 5): score 0.30; CTD; 1 papers
- AKR7A3 (aldo-keto reductase family 7 member A3): score 0.30; CTD; 1 papers
- MLC1 (modulator of VRAC current 1): score 0.30; CTD; 1 papers
- DAPK2 (death associated protein kinase 2): score 0.30; CTD; 1 papers
- SESN2 (sestrin 2): score 0.30; CTD; 1 papers
- CYGB (cytoglobin): score 0.30; CTD; 1 papers
- GALNT13 (polypeptide N-acetylgalactosaminyltransferase 13): score 0.30; CTD; 1 papers
- MBOAT2 (membrane bound glycerophospholipid O-acyltransferase 2): score 0.30; CTD; 1 papers
- GPR155 (G protein-coupled receptor 155): score 0.30; CTD; 1 papers
- SBSPON (somatomedin B and thrombospondin type 1 domain containing): score 0.30; CTD; 1 papers
- PRSS35 (serine protease 35): score 0.30; CTD; 1 papers
- CABCOCO1 (ciliary associated calcium binding coiled-coil 1): score 0.30; CTD; 1 papers
- STAC3 (SH3 and cysteine rich domain 3): score 0.30; CTD; 1 papers
- MIR192 (microRNA 192): score 0.30; CTD; 1 papers
- ACOT1 (acyl-CoA thioesterase 1): score 0.30; CTD; 1 papers

Disease: Hepatomegaly
UMLS: C0019209
